# meiotic joint molecule formation

Organism: Sus scrofa
Source: Gene Ontology annotations
Aspect: biological process
Evidence codes: IBA biological aspect of ancestor

The conversion of the paired broken DNA and homologous duplex DNA into a four-stranded branched intermediate, known as a joint molecule, formed during meiotic recombination. These joint molecules contain Holliday junctions on either side of heteroduplex DNA.

Genes annotated directly (1):
- PSMC3IP (PSMC3 interacting protein): involved in, IBA

Identifier: GO:0000709
Parent terms: is a meiotic cell cycle process; part of reciprocal meiotic recombination
